NHLH1 (Homo sapiens): relations recorded in curated interaction databases

NHLH1 interacts with ARID3A (IntAct/BioGRID) [PMID 35140242]; ARID4B (IntAct/BioGRID) [PMID 35140242]; BLM (IntAct/BioGRID) [PMID 35140242]; BMS1 (IntAct/BioGRID) [PMID 35140242]; BPTF (IntAct/BioGRID) [PMID 35140242]; BRD7 (IntAct/BioGRID) [PMID 35140242]; C7orf50 (IntAct/BioGRID) [PMID 35140242]; CCDC8 (IntAct/BioGRID) [PMID 35140242]; CCT7 (IntAct/BioGRID) [PMID 32296183]; CDCA2 (IntAct/BioGRID) [PMID 35140242]; CENPP (IntAct/BioGRID) [PMID 25416956, 32296183]; CFDP1 (IntAct/BioGRID) [PMID 35140242]; CLPX (IntAct/BioGRID) [PMID 35140242]; CSRP3 (HPRD) [PMID 12878195]; CTCF (IntAct/BioGRID) [PMID 35140242]; DDX24 (IntAct/BioGRID) [PMID 35140242]; DDX27 (IntAct/BioGRID) [PMID 35140242]; DDX31 (IntAct/BioGRID) [PMID 35140242]; DDX56 (IntAct/BioGRID) [PMID 35140242]; DPF2 (IntAct/BioGRID) [PMID 35140242]; EBNA1BP2 (IntAct/BioGRID) [PMID 35140242]; EHMT1 (IntAct/BioGRID) [PMID 35140242]; EHMT2 (IntAct/BioGRID) [PMID 35140242]; ELAVL1 (BioGRID) [PMID 19322201]; EP400 (IntAct/BioGRID) [PMID 35140242].
NHLH1 interacts with FOXK1 (IntAct/BioGRID) [PMID 35140242]; FOXK2 (IntAct/BioGRID) [PMID 35140242]; FTSJ3 (IntAct/BioGRID) [PMID 35140242]; GNL2 (IntAct/BioGRID) [PMID 35140242]; GPATCH4 (IntAct/BioGRID) [PMID 35140242]; GTPBP4 (IntAct/BioGRID) [PMID 35140242]; HEXIM2 (IntAct/BioGRID) [PMID 35140242]; HIVEP1 (IntAct/BioGRID) [PMID 21988832, 35140242]; IGF2BP3 (IntAct/BioGRID) [PMID 35140242]; INO80E (BioGRID) [PMID 21988832]; KDM6A (IntAct/BioGRID) [PMID 35140242]; KMT2A (IntAct/BioGRID) [PMID 35140242]; KMT2D (IntAct/BioGRID) [PMID 35140242]; KRI1 (IntAct/BioGRID) [PMID 35140242]; L3MBTL2 (IntAct/BioGRID) [PMID 35140242]; L3MBTL3 (IntAct/BioGRID) [PMID 35140242]; LLPH (IntAct/BioGRID) [PMID 35140242]; LMO1 (HPRD) [PMID 10603358]; LMO2 (BioGRID/HPRD) [PMID 12878195]; LMO4 (HPRD) [PMID 12878195]; MGA (IntAct/BioGRID) [PMID 35140242]; MKI67 (IntAct/BioGRID) [PMID 35140242]; NAP1L4 (IntAct/BioGRID) [PMID 35140242]; NFIA (IntAct/BioGRID) [PMID 35140242]; NFIB (BioGRID) [PMID 35140242].
NHLH1 interacts with NKRF (IntAct/BioGRID) [PMID 35140242]; NOP16 (IntAct/BioGRID) [PMID 35140242]; NOP2 (IntAct/BioGRID) [PMID 35140242]; NOP53 (IntAct/BioGRID) [PMID 35140242]; NOP56 (IntAct/BioGRID) [PMID 35140242]; NPM3 (IntAct/BioGRID) [PMID 35140242]; PCGF6 (IntAct/BioGRID) [PMID 35140242]; PCMT1 (IntAct/BioGRID) [PMID 35140242]; PHF10 (IntAct/BioGRID) [PMID 35140242]; PIM1 (IntAct/BioGRID) [PMID 25416956]; POLDIP2 (IntAct/BioGRID) [PMID 35140242]; PSME2 (BioGRID) [PMID 21988832]; RAD18 (IntAct/BioGRID) [PMID 35140242]; RBM28 (IntAct/BioGRID) [PMID 35140242]; RBM34 (IntAct/BioGRID) [PMID 35140242]; REXO4 (IntAct/BioGRID) [PMID 35140242]; RPL36AL (BioGRID) [PMID 35140242]; RPL37A (IntAct/BioGRID) [PMID 35140242]; RRP1B (IntAct/BioGRID) [PMID 35140242]; SMARCA2 (IntAct/BioGRID) [PMID 35140242]; SSBP1 (IntAct/BioGRID) [PMID 35140242]; SURF6 (IntAct/BioGRID) [PMID 35140242]; TAF6 (IntAct/BioGRID) [PMID 35140242]; TCF12 (IntAct/BioGRID) [PMID 35140242]; TCF3 (IntAct/BioGRID) [PMID 12878195, 35140242].
NHLH1 interacts with TCF4 (IntAct/BioGRID) [PMID 35140242]; TRPS1 (IntAct/BioGRID) [PMID 35140242]; UBE2O (IntAct/BioGRID) [PMID 35140242]; UBN2 (IntAct/BioGRID) [PMID 35140242]; UBXN7 (IntAct/BioGRID) [PMID 35140242]; WIZ (IntAct/BioGRID) [PMID 35140242]; ZBTB21 (IntAct/BioGRID) [PMID 35140242]; ZBTB9 (IntAct/BioGRID) [PMID 35140242]; ZEB1 (IntAct/BioGRID) [PMID 35140242]; ZNF260 (IntAct/BioGRID) [PMID 35140242]; ZNF512 (IntAct/BioGRID) [PMID 35140242]; ZNF644 (IntAct/BioGRID) [PMID 35140242].